Organism: Homo sapiens
Source: UniBind robust binding sites (part 3 of 13)
Method: ChIP-seq peaks with a well-placed motif match, within 1000 bases of a transcription start site; from most of the collection's experiments

Genes with a site, most supported first, continued:
ENTR1, SNORA17B, KLHL15, LINC01278, MBNL3, ARHGEF6, ATP11C, ENSG00000272438, RPL22, PEX14, MIR4632, FHAD1-AS1, GALE, SLC30A2, PPP1R8, ENSG00000286433, NHSL3, RRAGC, RRAGC-DT, RNA5SP45, RPS3AP11, LOC124904721, PLK3, STIL, AL513218.2,
ROR1, FUBP1, RPL5, DR1, PRMT6, AHCYL1, RNU6-151P, HSD3B1, RPRD2, GABPB2, UBE2Q1, ETV3, PPOX, ENSG00000290115, AL592295.5, RGS5-AS1, TMCO1, MPC2, DCAF6, GORAB-AS1, RASAL2, ENSG00000232212, KLHL12, PRELP, AC105275.2,
PPP2R5A, TP53BP2, NVL, AL139288.1, TSNAX-DT, SIPA1L2, ARID4B, GGPS1, DRC8, CNST, ZNF692, PGBD2, PITRM1, ENSG00000234175, AL160291.1, LOC124902596, HNRNPF, TFAM, LOC101928994, IFIT2, LGI1, RNA5SP324, SIGIRR, MIR4687, OR51C4P,
ENSG00000290651, NUCB2, ENSG00000285283, IFTAP, RAG2, AP000640.1, B3GAT3, SLC22A10, MARK2, AP006333.2, ZNRD2, ENSG00000260233, MRPL11, INTS4, AP005436.1, AP005436.2, SMCO4, RN7SKP115, BIRC3, ENSG00000288833, TRIM29, AP000926.2, ENSG00000229254, STT3A, APLP2,
NTM, B3GAT1-DT, AC005908.2, RPL23AP66, DDX47, AC073651.1, AC008083.4, DDX23, WNT1, ENSG00000258017, ENSG00000236333, TMTC3, CEP290, CRADD, FGD6, PGAM1P5, TRIAP1, GATC, GTF2H3, EIF2B1, STX2, ENSG00000279550, GTF2F2, FNDC3A, ATP7B,
AJUBA, ENSG00000258457, LINC02293, RPS29, MIR4308, SIX1, ENSG00000287385, ENSG00000258813, FLVCR2-AS1, GPATCH2L, FOXN3, CALM1, AK7, CHRNA7, LOC124900367, NOP10, NUTM1, CCDC9B, GOLM2, ENSG00000289277, ENSG00000259700, LYSMD2, ENSG00000287500, ENSG00000259477, SLTM,
ANKDD1A, FEM1B, NPTN, FAM219B, ENSG00000291009, MESD, RNU6-339P, CRTC3, NDUFB10, TRAF7, SNORD60, SNHG19, ENSG00000281010, ENSG00000215154, LOC652276, ENSG00000289222, MGRN1, RNY1P10, TMEM219, AC007608.2, NRN1L, DUS2, DDX28, MIR6773, CFDP1,
AC009163.7, ENSG00000291051, ENSG00000224888, GEMIN4, RNF227, AC135178.4, AC002347.1, FLCN, ENSG00000264187, SHMT1, ENSG00000227543, RAB11FIP4, ENSG00000264174, PEX12, CSF3, CASC3, TMEM101, NMT1, DCAKD, HEXIM2, ENSG00000224505, CBX1, XYLT2, ANKRD40, ENSG00000263252,
AC005972.3, CEP95, AC007448.5, MIR3678, AC016168.4, SEC14L1, AFMID, TIMP2, HGS, ARL16, LOC101927410, CHMP1B, ENSG00000289550, SEH1L, MIR4526, SNRPD1, GATA6, NPC1, AC090206.1, RNF138, ENSG00000265008, ARK2C, ACAA2, SCARNA17, ENSG00000252139,
ENSG00000267322, LOC105372146, AC104365.3, TIMM21, FBXO15, TPGS1, ENSG00000266933, MED16, RNU6-9, ADAT3, SCAMP4, TIMM13, AC006538.1, INSR, JUNB, WIZ, LSR, AKT2, BCAM, ENSG00000269009, ENSG00000287001, LINC01530, ZNF628, ENSG00000269859, ZNF304,
AC005261.2, DDX1, FOSL2, ENSG00000226523, MTIF2, PPP4R3B-DT, AUP1, HTRA2, ST3GAL5, CIAO1, GMCL1P2, ANAPC1, POLR1B, CCNT2, ENSG00000224043, ENSG00000225979, NDUFB3, HYCC2, AC009498.1, ACSL3, EFHD1, AC122134.1, AGAP1-IT1, AC093915.1, MIR4269,
DUSP28, SDCBP2-AS1, CDC25B, AL031670.1, AL121772.2, RNU6ATAC38P, ENSG00000289199, NKILA, FAM217B, PPP1R3D, RNU6-426P, ENSG00000184012, WDR4, SLC19A1, MCM3AP, YBEY, MRPL40, ZNF74, IGLV1-47, PIK3IP1, ENSG00000228839, RBFOX2, ACO2, MCAT, SIRAL2,
CHCHD4, TMEM43, DYNC1LI1, MLH1, EPM2AIP1, HIGD1A, ENSG00000280571, ANO10, SHISA5, CELSR3, ARIH2, ARIH2OS, LAMB2, PCBP4, ENSG00000272762, PXK, CEP15, ENSG00000278934, LOC105373999, ZBTB11, ZBTB11-AS1, ENSG00000244119, ENSG00000243022, NME9, MRPS22,
GK5, ENSG00000241592, GPR171, AC012081.1, CLCN2, LPP-AS2, ZNF721, FGFRL1, ZFYVE28, LOC100422638, KLF3, ENSG00000231160, SMIM14, SMIM14-DT, LNX1, KDR, CLOCK, RPL17P20, YTHDC1, UGT2B10, UGT2B11, UTP3, RNU6-784P, NAAA, ENSG00000289379,
ENSG00000249262, TIGD2, RNF150, TMEM192, LINC02436, UFSP2, CFAP96, AC107050.1, LOC107986337, DAP, DAP-DT, DROSHA, NIPBL, NIPBL-DT, ENSG00000286048, MRPS27, RASA1, RIOK2, SEMA6A-AS2, DTWD2, SLC12A2, RAPGEF6, RAD50, AFF4, AC008406.3,
SMAD5-AS1, BRD8, KIF20A, UBE2D2, PCDHGC3, DIAPH1, GNPDA1, ARHGAP26-AS1, GEMIN5, GABRB2, BTNL3, GMDS-DT, AL031123.5, SIRT5, LOC105374971, MRS2, HCG11, CLIC1, ENSG00000289975, MAPK13, CMTR1, KCNK5, KIF6, AL359475.1, PEX6,
CDC5L, PTCHD4, AL353138.1, EFHC1, CD109, PNRC1, UFL1, LOC124901385, LOC124901391, RPL21P67, PERP, REPS1, SF3B5, ARID1B, AL133538.1, PSMB1, TNRC18, LOC107986768, POLR1F, AC005154.4, MPLKIP, SUGCT, MRPS24, C7orf57, SEPTIN14,
NSUN5, RHBDD2, PCLO, DMTF1-AS1, AC003991.1, PPP1R35-AS1, PPP1R35, LRCH4, FBXO24, SRRT, ENSG00000242154, RNU6-1322P, LOC105375483, LINC00513, SLC35B4, ENSG00000231923, AC083880.1, MKRN1, ZNF425, RN7SL521P, PRKAG2, LINC00689, KBTBD11-OT1, FDFT1, AC105046.1,
TNFRSF10D, ZNF395, RPL36AP32, ENSG00000285601, ERLIN2, LOC102723701, UBE2V2, ENSG00000285655, SGK3, STAU2, HEY1, LRRCC1, WWP1-AS1, ENSG00000281641, C8orf76, ZFAT, GLI4, GFUS, SAMM50P1, SHB, ENSG00000270954, ENSG00000288903, LOC105376127, MIR6081, ZNF510,
TRMO, AL499604.1, ENSG00000226535, ZFP37, TBC1D13, POMT1, TSC1, TMEM250, MIR4673, ENSG00000288873, ENSG00000148362, CASK, ENSG00000276929, SLC6A8, ACAP3, MAD2L2, ECE1, HMGCL, CEP85, EYA3, AL354919.2, BSDC1, ZNF362, LSM10, ZFP69B,
ZFP69B-DT, RNU5E-6P, KLHL27, CMPK1, PRKAA2, LEPROT, ENSG00000238139, PTGER3, ENSG00000235079, RPL17P6, ZNF326, ZNF644, ABCD3, AC118469.2, RWDD3-DT, SLC25A24, AL359258.2, ENSG00000280186, ENSG00000283752, RNVU1-6, ENSG00000233396, AC239799.2, LOC100131107, CCDST, EFNA1,
RUSC1-AS1, LINC01133, AL592295.4, SLC4A1APP2, LINC00862, AC104461.1, DDX59, ELF3, ATP2B4, RNU2-19P, LINC02608, AC092803.4, ENSG00000229016, AL591895.1, ITPKB, TTC13, ARV1, TSNAX, TSNAX-DISC1, WDR37, ASB13, MIR1915HG, MIR4683, FZD8, PCAT5,
ENSG00000223910, AL138760.1, ERCC6, ENSG00000285837, REEP3, SGPL1, ENSG00000289738, KAT6B, AC018511.1, AL359195.1, MARVELD1, PSD, SHTN1, AC023283.1, ENSG00000286114, CTBP2, C10orf143, LRRC27, AP006621.1, AP2A2, PGAP2, TRIM22, GALNT18, FANCF, CELF1,
TIMM10, FAM111A, FADS2, RN7SL309P, RBM4B, ANO1, ATG16L2, ENSG00000285693, COA4, LOC100421622, DLG2, FAM76B, MAML2, ARHGAP20, HMBS, HSPA8, CHEK1, PATE2, FLI1, BARX2, SNX19, KCNA5, BHLHE41, ENSG00000244743, PKP2,
ALG10, CPNE8, LINC02400, TUBA1A, FMNL3, TBC1D15, PPFIA2-AS2, AMDHD1, CCDC38, CFAP54, TMEM263, VPS29, RAD9B, ENSG00000278993, VSIG10, RNF34, RPL21, ENSG00000275294, BRCA2, ZAR1L, SUGT1P3, WBP4, LPAR6, ALG11, RN7SL375P,
SCEL, COL4A2-AS1, ADPRHL1, CCNB1IP1, ENSG00000259132, TRAPPC6B, MIA2-AS1, ENSG00000286464, GCH1, ATG14, AP5M1, HIF1A, HIF1A-AS3, FUT8, TTC9, DCAF4, ZFYVE1, FLVCR2, CIPC, ENSG00000259164, PTPN21, AL390254.1, PAPOLA, ENSG00000260806, PPP2R5C,
HSP90AA1, TRMT61A, ENSG00000260285, IGHV4-80, KLF13, BUB1B, EXD1, OIP5, NUSAP1, JMJD7-PLA2G4B, JMJD7, TP53BP1, DUT, CEP152, AC020891.1, MAPK6, NEDD4, ALDH1A2, SNX1, CLN6, NRG4, ENSG00000291159, ENSG00000259544, MFGE8, AC012409.1,
ENSG00000287191, RPUSD1, CHTF18, ENSG00000259910, RPS2, ENSG00000255198, ENSG00000255513, SNORA78, ZNF598, AC106820.4, MIR3178, ZNF174, ZSCAN32, TXNDC11, UQCRC2, AC092119.2, ATXN2L, ZNF689, ENSG00000289491, ZNF668, AC026471.1, DNAJA2, DNAJA2-DT, SIAH1, LOC105371240,
AC026462.4, NUP93, HERPUD1, TRADD, ATP6V0D1, ATP6V0D1-DT, ESRP2, SMPD3, AC099521.3, BANP, ANKRD11, CHMP1A, SPATA33, TSR1, ENSG00000289388, CFAP52, AC020558.1, NOS2, ENSG00000266527, SPAG5, RPL23A, FLOT2, AC024267.6, SSH2, BLMH,
TEFM, HSD17B1-AS1, GOSR2, LRRC46, ENSG00000248278, TRIM25, AC015912.3, STRADA, SRSF2, AC111170.1, CCDC40, EIF4A3, ENSG00000279259, SLC38A10, CSNK1D, ENSG00000287737, CYBC1, FN3K, ARHGAP28, NAPG, ENSG00000280302, RBBP8, AC090912.1, MIR4741, LINC01902,
ENSG00000280365, IER3IP1, ENSG00000267228, CXXC1, ME2, TXNL1, NARS1, VPS4B, CYB5A, CTDP1, CTDP1-DT, AC068473.5, TXNL4A, CIRBP, RPS15, DUS3L, ELAVL1, CD320, ENSG00000291231, ANGPTL6, TYK2, DHPS, ENSG00000285589, MVB12A, ARRDC2,
MIR3188, LINC00662, LINC02987, LINC02841, ENSG00000279329, ZNF565, IGFL4, SEC1P, TEAD2, ZNF583, ZNF17, ENSG00000252211, TRIM28, GRHL1, AC079148.2, ADCY3, ENSG00000229593, QPCT, ENSG00000252804, ZNF638, DUSP11, AC022210.2, ENSG00000287628, RPIA, ENSG00000231822,
AC079447.1, C2orf15, PDCL3, CNOT11, NPHP1, MAP3K2-DT, MGAT5, STAM2, AC079790.2, SP3, AC016751.2, AGPS-DT, ALS2, CRYBA2, AGXT, ZNF343, ATRN, MKKS, SLX4IP, BTBD3, RNU6-228P, ENSG00000220540, RNU6-27P, ENSG00000233492, GDF5,
RPS3P2, SYS1, SYS1-DBNDD2, WFDC11, STAU1, PEDS1, ZFP64, DNAJC5, MORC3, AP000692.2, AP001437.1, ENSG00000238141, ENSG00000231565, ENSG00000231086, CABIN1, MTMR3, EIF4ENIF1, AL096701.4, APOL2, PLA2G6, AL031590.1, TNRC6B, ZC3H7B, NAGA, Z99716.2,
ENSG00000224856, RTL6, MIRLET7A3, TTC38, TRMU, LINC01310, ENSG00000253049, SRGAP3-AS3, GHRLOS, MIR885, LINC00620, ENSG00000228791, VILL, FYCO1, ENSG00000288717, SETD2, ENSG00000227398, TREX1, WNT5A, ROBO1, PROS1, ALCAM, SLC35A5, FAM162A, CHCHD6,
PLXNA1, ACAD9, UBA5, ATR, LINC02066, VEPH1, ECT2, AC139887.1, TMEM128, ENSG00000289032, EVC2, MRFAP1, ACOX3, ENSG00000248238, ENSG00000248215, AC108050.1, SRD5A3, ENSG00000288695, ENSG00000272969, NMU, AASDH, ENSG00000269921, REST, AC009570.1, EPGN,
FRAS1, HNRNPDL, AC004067.1, ENSG00000196656, ARSJ, ENSG00000249002, RAB33B-AS1, RAB33B, MGST2, USP38-DT, FHIP1A, FHIP1A-DT, TMEM144, FAM218A, ENSG00000248949, TENT4A, RNA5SP176, TRIO, MIR4279, ENSG00000250767, NUP155, RICTOR, RAB3C, ENSG00000229666, HEXB,
HOMER1, TMEM161B-DT, POLR3G, MBLAC2, AC008883.3, FBXL17, ENSG00000286503, EPB41L4A-DT, PHAX, AFF4-DT, UBE2B, ENSG00000273345, AC005355.1, SIL1, SRA1, VTRNA1-3, MIR5197, ABLIM3, ZBED8, FBXW11, ENSG00000288799, ATP6V0E1, GMDS, ENSG00000229282, RIOK1,
CAGE1, TFAP2A, RNF144B, ZKSCAN4, DEF6, SRSF3, LRFN2, UBR2, CUL9, ENPP5, CD109-AS1, RNU6-1338P, NT5DC1, SMPDL3A, ENSG00000223586, AHI1, AHI1-DT, MAP7, IFNGR1, ENSG00000220412, ARFGEF3, ENSG00000213089, LINC01558, FBXL18, PHF14,
KLHL7, HOXA6, SCRN1, LINC01448, UBE2D4, NUDCD3, H2AZ2, IGFBP1, ZNF736, TMBIM7P, SGCE, PEG10, SLC25A13, PUS7, ENSG00000290116, ZNF277, SMIM30, ENSG00000289630, TSPAN12, POT1, ENSG00000224897, IMPDH1, TNPO3, TPI1P2, CNOT4,
TRIM24, AC005692.1, AC245427.2, FAM131B-AS2, PAXIP1, PAXIP1-DT, NCAPG2, AC019257.9, PSD3, ENSG00000279302, CCDC25, PBK, TEX15, DDHD2, AC084024.4, IKBKB, IKBKB-DT, ASNSP1, ENSG00000254070, C8orf44-SGK3, ENSG00000245910, RN7SL107P, ENSG00000254027, LOC101926956, ENSG00000275386,
CFAP418, ANKRD46, SNX31, RRM2B, EIF3H, SAMD12, MTBP, MRPL13, AC068228.3, PCAT2, AC104370.1, CYRIB, ENSG00000289405, SHARPIN, MAF1, ZNF517, SPATA6L, KDM4C, ELAVL2, CAAP1, ENSG00000237557, ENSG00000232815, RNU6-1035P, TUT7, ENSG00000204429,
NOL8, TDRD7, AL512590.3, AL445531.1, CAVIN4, LPAR1, GSN, ENSG00000204055, LOC124902301, LCNL1, UAP1L1, NLGN4X, TBL1X, ASB11, ERCC6L, XIAP, MIR18B, MIR20B, MIR19B2, MIR106A, MIR363, MIR92A2, MTCO3P12, MTATP8P1, MTATP6P1,
UBE2J2, NADK, ENSG00000285752, RCAN3, PAFAH2, PTP4A2, LOC128031832, AK2, RHBDL2, NDUFS5, EXO5, ENSG00000238287, ENSG00000288772, KIF2C, CC2D1B, RAVER2, PDE4B, AL513166.1, RABGGTB, SNORD45C, RNU6-161P, NEXN, PTGFR, PTBP2, RTCA,
ENSG00000224616, CIMAP3, TRIM33, VANGL1, ATP1A1, ZNF697, HMGCS2, PEX11B, GNRHR2, BCL9, ENSG00000285184, ANP32E, PSMB4, LCEP4, SPRR1B, ENSG00000289935, DENND4B, KRTCAP2, TRIM46, FDPS, RUSC1, ENSG00000227773, RAB25, ENSG00000237842, ENSG00000224358,
POU2F1, KLHL20, C1orf220, SCARNA18B, DDX59-AS1, RNPEP, SYT2, ZC3H11A, ZBED6, AL592146.2, PIK3C2B, UTP25, HHAT, AC092803.1, SMYD2, EPHX1, GUK1, IBA57-DT, GALNT2, COG2, ENSG00000287856, IRF2BP2, PLD5, CATSPERE, ENSG00000272195,
TFB2M, RBM17, SEPHS1, ENSG00000289585, SVIL-AS1, LOC105376473, ZNF248, ENSG00000236514, ZNF37BP, AC069547.2, ZWINT, LOC124902546, CCAR1, SUPV3L1, PSAP, ASCC1, LINC01520, AGAP11, BMS1P3, ENSG00000272508, CH25H, BTAF1, CEP55, CYP2C8, R3HCC1L,
ERLIN1, LINC01514, C10orf95-AS1, ENSG00000272933, CFAP43, HSPA12A, ENSG00000226864, JAKMIP3, RPLP2, TOLLIP, AC051649.1, TRIM66, RPL27A, ZBED5, ZBED5-AS1, PSMA1, TSG101, ENSG00000289499, MRGPRX6P, NAT10, ACCS, ZFP91, CYB561A3, SAXO4, TUT1,
PLAAT4, AP000753.1, CDC42EP2, NEAT1, FAUP4, MAP3K11, RELA, RELA-DT, SLC29A2, TOP6BL, LRFN4, SYT12, RAD9A, LRP5, SHANK2, SYTL2, CASP4, C11orf65, TTC12, ZW10, SIDT2, RN7SL688P, ENSG00000288907, FOXRED1, SRPRA,
LOC101929538, LINC02730, AC005293.1, LOC390282, SLCO1A2, RNU4-67P, CAPRIN2, ENSG00000257718, CSRNP2, KRT18, TARBP2, AC023509.3, TMT1B, IKZF4, MYL6B, SPRYD4, LOC124902947, USP15, MIR6125, PPM1H, TBC1D30, AC083809.1, LOC124902964, METTL25, CCDC59,
ALX1, AC012464.2, GLT8D2, SELPLG, ENSG00000257624, TMEM120B, ZCCHC8, ABCB9, NCOR2, ENSG00000280311, PXMP2, POLE, ENSG00000256632, SPATA13, ATP8A2, RNF6, AL138966.2, ENSG00000234772, MTUS2, ENSG00000237637, ALG5, AL139801.1, MED4, RB1, RB1-DT,
AL161421.1, NEK3, MIR759, SPATA2P1, MIR17HG, CARS2, ARHGEF7-AS2, ENSG00000257635, KHNYN, HEATR5A, HEATR5A-DT, ENSG00000258474, RNU6-8, BAZ1A-AS1, SEC23A, SEC23A-AS1, LOC105370460, LOC124903423, ENSG00000289523, EXOC5, SPTB, MAX, RPL21P7, ENSG00000276116, ENSG00000289208,
ARG2, TTC9-DT, ENSG00000259115, SIPA1L1, AC005280.1, NRXN3, PSMC1, RPS6KA5, LINC02285, LOC124903386, ZBTB42, IGHD2-2, SLC12A6, BMF, INAFM2, KNSTRN, KNL1, VPS18, LOC105370791, AC020659.2, FRMD5, ENSG00000259595, DNAAF4, DNAAF4-CCPG1, MINDY2-DT,
MYO1E, ENSG00000259564, MIR190A, UACA, ADPGK, ULK3, AC090260.1, AC023302.2, RPS17, ENSG00000278013, ENSG00000284803, SEC11A, ARRDC4, ENSG00000259341, RNU6-181P, ALDH1A3-AS1, METTL26, CEMP1, SRRM2-AS1, PAQR4, CDIP1, ENSG00000140650, ENSG00000262420, ENSG00000260430, IQCK,
AC092132.1, PALB2, DCTN5, IL4R, AC106739.1, FBXL19, FBXL19-AS1, FUS, GPT2, ABCC11, ENSG00000205361, ENSG00000291095, MT1F, CNOT1, PLEKHG4, ACD, PARD6A, PDF, NQO1, NQO1-DT, LINC01572, TMEM170A, ENSG00000261717, CDYL2, AC092723.3,
RNF166, DPH1, SGSM2, RPL21P125, EMC6, TAX1BP3, AC087292.1, RPS12P29, ARRB2, RNU6-314P, PRPSAP2, ALDH3A2, RPL34P31, CDK5R1, NR1D1, RAPGEFL1, KRTAP3-1, P3H4, ODAD4, NKIRAS2, ENSG00000233483, ENSG00000261886, ENSG00000262633, ENSG00000264920, PHB1,
LUC7L3, AC005920.3, AC007114.2, ENSG00000280233, BCAS3, MARCHF10, KCNJ2, SLC39A11, RAB37, JMJD6, METTL23, MIR636, TMEM235, RNF213, P4HB, AC145207.2, AC132938.6, COLEC12, NDC80, METTL4, ENSG00000266441, ENSG00000265257, ENSG00000288939, AP005899.1, VAPA,
PSMG2, AP005242.3, LINC00907, LINC01929, AC010776.2, TMEM259, TLE2, HSD11B1L, MICOS13, PNPLA6, AC022146.2, ENSG00000167774, RPS28, NDUFA7, ZNF558, MBD3L1, AC008734.2, FBXL12, UBL5, KEAP1, DNM2, CCDC159, PRKCSH, ODAD3, SYCE2,
TRMT1, GIPC1, TMEM38A, CCDC194, AC010319.3, RPL18A, ZNF14, AC002511.1, KMT2B, ZNF382, ZFP30, SIPA1L3, CATSPERG, SIRT2, NFKBIB, EID2, GSK3A, CIC, ZNF296, AP2S1, PRRG2, NOSIP, PTOV1, PTOV1-AS1, ZNF649,
PPP2R1A, ZSCAN5A, ZNF542P, ENSG00000232098, RPL23AP79, EIPR1, RPS7, LOC124907726, LOC105373422, RDH14, RNU6-961P, RN7SL140P, RAB10, AGBL5-AS1, GTF3C2, GTF3C2-AS2, BABAM2, RBKS, SPDYA, AC097724.1, ENSG00000285925, PCBP1-AS1, COX5B, CCDC138, MTLN,
ACOXL-AS1, SLC20A1, TMEM185B, AC013265.1, LYPD6B, FMNL2, AC096589.1, ENSG00000213160, ENSG00000233934, HAT1, ENSG00000232788, AC093388.1, MOB4, RAPH1, KANSL1L, RPL37A, RPL37A-DT, CNPPD1, MIR5702, ENSG00000224160, FKBP1A, ENSG00000274322, MIR6869, ENSG00000289955, IDH3B,
ENSG00000228293, SNORD17, KAT14, RALGAPA2, PDRG1, ENSG00000272407, IFT52, Z98752.4, PTPN1, PFDN4, AURKA, CSTF1, ENSG00000291067, SLCO4A1, RTEL1-TNFRSF6B, AP001442.1, AF129075.2, MIS18A, ITSN1, RCAN1, RUNX1-AS1, AP001437.2, ABCG1, PRMT2, MIR3618,
DGCR6L, AC007663.3, AC244250.1, KIAA1671, ZMAT5, UQCR10, MYH9, EIF3D, RPS19BP1, CHADL, LINC00207, TADA3, ARPC4, IRAK2, TAMM41, HACL1, CMC1, AC092053.2, AC104850.2, ENSG00000291315, RPS27P30, ZNF589, UQCRC1, NDUFAF3, ENSG00000290315,
ENSG00000174840, AC092418.2, ABHD6, ARL6, ATG3, GTF2E1, MIX23, RNU6-1047P, KBTBD12, CFAP92, SLC25A36, AC093001.2, SIAH2, LOC102724289, ENSG00000244193, RNA5SP148, TRA2B, SPON2, LINC02517, SLC2A9, CPEB2, SMIM20, KLHL5, TXK, TEC,
RNU6-652P, UBA6, UBA6-DT, ENSG00000289942, UGT2B4, ALB, RN7SL127P, THAP9, THAP9-AS1, ABRAXAS1, KLHL8, MIR5705, ABCG2, PPP3CA, PPP3CA-DT, SLC39A8, MANBA, ENSG00000248778, UGT8, SNHG8, SNORA24, ANXA5, NOCT, MIR7849, NAF1,
PALLD, ENSG00000251171, CLCN3, AADAT, LINC01098, CFAP97, FAM149A, ENSG00000250523, SDHA, CCDC127, ENSG00000260774, ENSG00000286001, LINC02236, PRLR, EGFLAM-AS5, ENSG00000289540, GPX8, TNPO1, FCHO2, ENSG00000272081, POC5, FAM151B, FAM151B-DT, ATG10, MIR3660,
LINC01339, PJA2, ZNF608, LMNB1, ISOC1, HINT1, MACROH2A1, SLC25A48, CLMAT3, CREBRF, CLTB, ENSG00000279821, TMED9, ENSG00000280161, FOXO1B, MIR4638, PSMG4, LYRM4-AS1, AL158817.1, ENSG00000216364, NUP153, ENSG00000272269, SLC17A1, ENSG00000291336, H4C11,
ZKSCAN8, ZKSCAN3, LINC00533, LINC01623, DHX16, DDX39B, SNORD84, MSH5, MSH5-SAPCD1, SPDEF, ENSG00000204110, LINC03040, GCM1, SDHAF4, COL12A1, AL033379.1, SLC16A10, Z97989.1, CEP85L, EPB41L2, ALDH8A1, BCLAF1, HEBP2, ENSG00000215878, LOC100420214,
ENSG00000112541, ENSG00000146521, LOC441179, AL009178.3, PHF10, DNAAF5, EIF3B, ENSG00000239696, CPVL, INHBA, COA1, TMED4, OGDH, SUMF2, ENSG00000289108, VPS37D, DMTF1, GATAD1, ATP5PBP2, DYNC1I1, TRIM4, MBLAC1, AC073842.2, AC092849.2, TRIM56,
AC004492.1, RNA5SP237, RNA5SP239, ENSG00000227532, ZNF800, NRF1, AC078846.1, LINC-PINT, CHCHD3, RNU6-92P, LOC124900246, ZC3HAV1L, ADCK2, NDUFB2-AS1, BRAF, SSBP1, WEE2-AS1, ZYX, CNTNAP2, AC024730.1, CNPY1, PDGFRL, TNFRSF10B-AS1, CDCA2, LOC100130612,
INTS9, HMBOX1, PPP2CB, LINC01605, LETM2, FGFR1, TCIM, ENSG00000254131, RNF170, AC064807.3, MRPL15, LINC03133, LINC01592, STAU2-AS1, UBE2W, ENSG00000258677, ENSG00000286113, NDUFAF6, CFAP418-AS1, POLR2K, LINC02844, RIMS2, UTP23, LINC02964, THEM6,
LNCOC1, AC108002.1, SCRIB, MROH1, ADCK5, TONSL, LRRC24, UNC13B, ENSG00000291061, ASS1P3, UBQLN1, KIF27, FAM120AOS, AL354726.1, ADIPINT, NR4A3, ECPAS, PTGR1, SNX30, RGS3, RC3H2, PPP6C, URM1, ENSG00000288956, PRRT1B,
GTF3C4, DDX31, RALGDS, MIR4669, NOTCH1, NALT1, MIR4674, EDF1, HMGN1P33, PRDX4, DDX3X, RN7SKP194, KLHL13, PLAC1, EOLA1, EOLA2, EOLA2-DT, RNF223, SSU72, CDK11A, KCNAB2, AL031848.2, NOL9, TAS1R1, AL357140.4,
MTOR-AS1, TMEM51, TMEM51-AS1, UBR4, ELOA, IL22RA1, MTFR1L, AL020996.1, RPL32P6, WDTC1, WASF2, THRAP3, KDM4A, ENSG00000284989, CCDC17, CZIB, CZIB-DT, MAGOH, MAGOH-DT, FGGY, ATG4C, MIER1, IL23R, ENSG00000226324, ENSG00000271618,
LPAR3, GCLM, LOC124905716, RWDD3, PRPF38B, CHIA, DDX20, LOC101928718, CSDE1, ENSG00000233730, SEC22B, PI4KB, AL391069.3, THEM4, LCE3D, SNAPIN, MSTO1, MIR9-1HG, ENSG00000231700, HSPA6, UCK2, POGK, ENSG00000272205, FIRRM, METTL18,
RABGAP1L-DT, AXDND1, LINC01686, DHX9, ENSG00000287808, CDC73, ZBTB41, ENSG00000290127, RIDAP1, CAMSAP2, ENSG00000286600, CSRP1-AS1, KDM5B, GOLT1A, RBBP5, ENSG00000286619, PACC1, VASH2, MARK1, RN7SKP49, H3-3A, RNA5SP78, ENSG00000224407, RPS15P2, AL355472.2,
AL732292.2, ENSG00000234872, LINC02774, IDI1, PHYH, ENSG00000235410, RPP38, RPP38-DT, ENSG00000215409, CUL2, ZNF25, ZNF25-DT, ZNF485, CAP1P2, VPS26A, TACR2, LRRC20, UNC5B, ANAPC16, P4HA1, ZSWIM8, ANXA11, GHITM, TM9SF3, ARHGAP19,
ARHGAP19-SLIT1, FRAT2, ENSG00000225850, PDCD4, ENSG00000203497, TRUB1, MCMBP, ATE1, NSMCE4A, MMP21, STK32C, TUBGCP2, LOC124902623, TAF10, RIC3, RIC3-DT, IPO7, SBF2, PIK3C2A, GTF2H1, LGR4, TRAF6, CLP1, RN7SL42P, TMEM138,
SYT7, DAGLA, HNRNPUL2, HNRNPUL2-BSCL2, SLC3A2, CHRM1, ESRRA, ENSG00000290057, CCS, CCDC87, CLCF1, ENSG00000256514, CORO1B, C11orf24, LOC105369363, FADD, MRPL48, ENSG00000255136, DGAT2, DGAT2-DT, CLNS1A, TMEM126A, ENSG00000255170, MED17, MIR548L,
YAP1, DYNC2H1, ACAT1, CFAP68, FDXACB1, ENSG00000258529, DLAT, AP003174.2, UBE4A, TMEM218, NFRKB, ST14, ZBTB44-DT, ENSG00000236616, ENSG00000279090, MLF2, C12orf57, U47924.2, ENSG00000255885, LOC374443, MED21, AC009511.2, FLJ13224, MRPS36P5, SLC38A1,
ENSG00000257985, DIP2B, LETMD1, ATP5MC2, HOXC13, RAB5B, RDH16, OS9, GNS, PTPRB, ZFC3H1, THAP2, GLIPR1L2, NAP1L1, SLC6A15, ENSG00000242850, RLIG1, LOC105369885, AC090016.1, CEP83, CEP83-DT, AC007656.4, AC069437.1, AC078929.1, LINC00173,
SPRING1, AC027290.1, OGFOD2, RIMBP2, MMP17, SAP18, LOC124900339, MIPEPP3, LOC101928764, ENSG00000225039, ENSG00000236094, H3P36, DACH1, DNAJC3, DNAJC3-DT, LINC03082, LOC100508046, ANG, DAD1, RNF31, PSME2, ENSG00000259529, TM9SF1, ENSG00000288820, AL161851.2,
PPP2R3C, PRORP, ENSG00000258790, TTC6, FBXO33, RPL36AL, MGAT2, RNU6-398P, ENSG00000288779, RDH12, ZFP36L1, MIDEAS, AL162171.1, LOC124903387, TRAF3, IGHV3-54, RPLP0P10, EHD4-AS1, STARD9, ENSG00000262560, USP8, GLDN, RPL21P117, USP3-AS1, RNU5A-1,
SMAD3, MAP2K5-DT, AC027237.4, IMP3, ETFA, SKIC8, AC090607.5, MORF4L1, ABHD17C, ZSCAN2, ENSG00000259375, VPS33B, VPS33B-DT, AC068831.6, ENSG00000284946, ENSG00000287328, NR2F2-AS1, ASB7, AL023881.1, WDR90, JMJD8, ENSG00000260702, TMEM186, EMP2, TNFRSF17,
ARL6IP1, MOSMO, AC092119.3, CDR2, AC145285.3, AC009133.4, ZNF646, BCKDK, LINC02140, LOC105371272, CENPT, NFATC3, ENSG00000260156, ATXN1L, ZNF821, TMEM231, DYNLRB2, ENSG00000261471, ZNF778-DT, ASPA, MED11, AC091153.4, MINK1, SPAG7, AC004771.4,
TNFSF12, TNFSF12-TNFSF13, ELAC2, PIGL, MPRIP, ENSG00000289213, AKAP10, RNU6-1178P, MAP2K3, POLDIP2, VMA12, ENSG00000258924, CORO6, SRCIN1, PLXDC1, EIF1, STAT5B, PSME3, AARSD1, SP6, HLF, AKAP1-DT, ENSG00000271919, TEX2, DDX5,
AMZ2P1, KCNJ16, KCNJ2-AS1, LINC00469, LLGL2, WBP2, SRP68, TNRC6C, AC087741.2, BAIAP2, RENO1, THOC1, ENSG00000263884, RNU7-25P, RNMT, MIMS1, AC110014.1, LOC105372126, AC079070.1, ZNF236, ZNF236-DT, BSG, ENSG00000267751, RNF126, AC004156.1,
PLEKHJ1, LOC105372244, TEKTIP1, TJP3, ENSG00000233270, CATSPERD, MCOLN1, MIR638, PKN1, JUND, VN1R90P, POLR2I, TBCB, ZNF146, WDR87, SARS2, MRPS12, CCDC97, LOC105372401, ENSG00000279539, ERF, PSG8-AS1, SMG9, IRF2BP1, LOC93429,
ELSPBP1, SPHK2, PRR12, CTU1, ZNF615, ZNF616, MIR518F, MIR520B, LENG1, ZNF419, ENSG00000268107, RN7SL525P, ADI1, ID2-AS1, ID2, AC073062.1, DNMT3A, ZNF513, SLC30A6, SLC30A6-DT, BIRC6, SULT6B1, CEBPZOS, CDC42EP3, GEMIN6,
RN7SL96P, EPCAM, TIA1, ENSG00000233971, MOGS, AC005041.5, MRPL53, ENSG00000232504, LINC03052, ENSG00000291126, ENSG00000288948, ZC3H6, CLASP1, NIFK-AS1, LIMS2, RAB6C-AS1, SMPD4BP, MZT2A, GPR39, NCKAP5-AS1, RNA5SP106, ACVR1, MTA3P1, DCAF17, METTL8,
DUSP19, ANKAR, GLS, SATB2, CLK1, ENSG00000289026, FAM117B, AC012513.1, ENSG00000233143, ENSG00000290093, AC011233.2, CUL3, RHBDD1, DGKD, MAB21L4, HDLBP, SRXN1, AL160411.1, ENSG00000279322, GINS1, NOL4L, MYH7B, GSS, MAFB, MIR3646,
AL031666.3, RPL29P35, AL132655.2, ATP5F1E, ENSG00000289837, PPDPF, TPD52L2, RAD23BP3, USP16, CCT8, SCAF4, ENSG00000237138, CFAP298, CFAP298-TCP10L, ENSG00000289322, PDXK, MED15, PPIL2, ENSG00000228050, ATF4, MCHR1, RBX1, TTLL12, BHLHE40-AS1, ARPC4-TTLL3,
RPUSD3, MRPS25, ENSG00000287069, STT3B, CRTAP, UBP1, PDCD6IP, ITGA9, RNU7-73P, ZBTB47, MAP4, ITIH4, MIR3938, LINC02050, BOC, H2BP3, ADPRH, ENSG00000272967, COX17, ENSG00000288868, UMPS, ENSG00000288713, LINC02614, SLC41A3, ALDH1L1-AS2,
NUDT16-DT, ENSG00000244062, RAB6B, ENSG00000289005, AC080013.3, RNU2-31P, PIK3CA, ABCC5-AS1, MAGEF1, LOC107986163, FETUB, LSG1, LINC00885, ENSG00000289219, FBXO45, WDR53, PIGG, ATP5ME, MYL5, TNIP2, CRACD, MIR548AG1, CENPC, ENSG00000249686, PPBPP2,
PARM1, AC004069.1, RNU6-551P, AC093765.5, MAML3, ENSG00000279845, RPS3A, FHDC1, ENSG00000287642, GUCY1B1, GRIA2, ENSG00000289999, LOC100419741, LOC124900824, STOX2, IRF2, CCDC110, ENSG00000249679, NDUFS6, ENSG00000279002, AC027335.1, LINC02221, CTNND2, SPEF2, ENSG00000289196,
C5orf34, AC114956.1, ENSG00000248727, SETD9, NDUFAF2, ENSG00000288936, MARVELD2, ENC1, WDR41, RPS23, TMEM161B, AC099554.1, LUCAT1, EPB41L4A-AS3, REEP5, DCP2, FEM1C, TMED7, TMED7-TICAM2, SLC12A2-DT, SKP1, ENSG00000120709, CDC25C, MATR3, LINC01844,
ENSG00000253861, STK10, ENSG00000289170, FAF2, UIMC1, WRNIP1, AL136361.1, DSP-AS1, MYLIP, H2AC6, H4C8, HMGN4, LOC105374988, ZNF165, AL121944.1, HLA-H, MTCH1, PEX39, BEND6, SH3BGRL2, TENT5A, ME1, MANEA, MANEA-DT, ASCC3,
ENSG00000260000, LOC105377918, BEND3, ENSG00000272476, RNU6-653P, CDK19, AMD1, REV3L, TRAF3IP2-AS1, KPNA5, ASF1A, STX7, ABRACL, FILNC1, SHPRH, LATS1, ULBP1, RNY4P20, ENSG00000216624, IQCE, AC072054.1, ENSG00000290091, SNORA80D, USP42, LOC124901582,
VWDE, TSPAN13, NUP42, ENSG00000289053, HNRNPA2B1, NT5C3A, AC004938.2, PPIA, ENSG00000280890, CCT6P1, LINC03006, CCT6A2P, CLDN3, DTX2P1-UPK3BP1-PMS2P11, SOCS5P1, CDK14, LRRD1, BET1, ENSG00000230682, ENSG00000284707, ZNF789, ZCWPW1, MEPCE, ENSG00000290830, EFCAB10,
ENSG00000233705, CPED1, AC018635.2, FMC1, FMC1-LUC7L2, TAS2R62P, EZH2, ZNF746, RNU6-682P, OR7E10P, SLC18A1, DOCK5, AC011726.2, CLU, AC108449.1, BRF2, BAG4, LSM1, KAT6A, POMK, LOC105375840, SDCBP, RRS1, RRS1-DT, SLCO5A1,
PARAIL, PDP1, MIR378D2HG, MIR378D2, COX6C, AC105328.1, MIR4471, UBR5, ENSG00000253669, ENSG00000253477, ENSG00000253582, DEPTOR, AC090198.1, MIR3686, GSDMC, ENSG00000253720, NDRG1, TRAPPC9, AC105219.2, ZNF7, JAK2, PLGRKT, HAUS6, FOCAD-AS1, ENSG00000215221,
PLAA, UBAP2, ENSG00000288949, RN7SKP114, TESK1, ENSG00000289440, CEP78, CTSL, NXNL2, SPTLC1, CDC14B, TSTD2, NCBP1, AL359182.1, RNU6-1013P, SNX30-DT, PSMB7, RPL35, GARNL3, MIR3960, MIR2861, QRFP, ENSG00000289000, LINC02846, SNHG7,
TUBB4B, PNPLA7, AF241728.2, SUV39H1, HUWE1, MAGED2, FAAH2, SLC6A14, IL13RA1, UBE2A, BCAP31, SSU72-AS1, AL691432.2, SKI, PRXL2B, TPRG1L, AL513320.1, CLCN6, ENSG00000289380, NBPF1, MST1L, ENSG00000290851, LOC107985101, SH2D5, AL663074.1,
RSRP1, AL031432.3, PDIK1L, TMEM222, EPB41, PTPRU, KHDRBS1, PPIE, EDN2, PPCS, ERI3, RNF220, PIK3R3, NENFP1, ENSG00000290102, TXNDC12, PDCL3P6, ENSG00000264834, AC096536.3, LINC01755, DOCK7, DOCK7-DT, CTH, ENSG00000288543, ENSG00000271576,
ENSG00000290126, RAP1A, RPS15P1, PTGFRN, ADAMTSL4, GOLPH3L, RNU6-1042P, VPS72, TUFT1, AL365436.2, S100A4, S100A13, RPS27, TAGLN2, COPA, NCSTN, MGST3, FAM78B, VAMP4, KIAA0040, FAM20B, ENSG00000232096, NPL, IVNS1ABP, UCHL5,
RABIF, ETNK2, RNU6-418P, NUCKS1, SLC41A1, RPL23AP18, MIA3, COQ8A, ABCB10, EGLN1, LINC01745, SLC35F3, ZBTB18, ZNF692-DT, TASOR2, ENSG00000289239, NUDT5, BEND7, DCLRE1C, STAM, STAM-DT, AL158211.3, ENSG00000236894, MPP7, ENSG00000233825,
ENSG00000226412, NCOA4, IPMK, ADO, DDX21, MICU1, DNAJC9, DNAJC9-AS1, LINC02650, KIF20B, IDE, ENTPD1-AS1, FRAT1, SLC25A28, OGA, STN1, SLK, LOC107984270, GFRA1, LOC107984273, SEC23IP, UROS, LOC124906938, PHRF1, ZNF195

Transcription factor: AR (androgen receptor)
